spermatogenic failure 30
Rattus norvegicus, Rat Genome Database disease ontology annotations

A spermatogenic failure characterized by nonobstructive azoospermia or cryptozoospermia that has material basis in homozygous or compound heterozygous mutation in the TDRD9 gene on chromosome 14q32.33.

Identifier: DOID:0111913
Synonyms: SPGF30; TDRD9-RELATED CONDITION
Parent terms: is a autosomal recessive disease; is a spermatogenic failure
Evidence codes: ISO sequence orthology

Genes annotated directly (1):
- Tdrd9 (tudor domain containing 9): ISO from OMIM; ISO from ClinVar PMID:25741868
